raffinose alpha-galactosidase activity
Arabidopsis thaliana, Gene Ontology annotations

Catalysis of the reaction: raffinose + H2O = alpha-D-galactose + sucrose.

Identifier: GO:0052692
Synonyms: raffinose-specific alkaline alpha-galactosidase activity
Parent terms: is a alpha-galactosidase activity
Aspect: molecular function
Evidence codes: IBA biological aspect of ancestor; IDA direct assay

Genes annotated directly (1):
- SIP2 (seed imbibition 2): enables, IDA PMID:20739305; IBA
